Melanocyte, Undefined
Mus musculus, CellMarker 2.0

Cell Ontology: CL:0000148
Papers: Inference and analysis of cell-cell communication using CellChat. Nature communications 2021 (PMID 33597522)
Tissue: Undefined
Condition: normal

Marker genes (2):
- Dct (dopachrome tautomerase): experiment (PMID 33597522)
- Edn3 (endothelin 3): experiment (PMID 33597522)
